Compound: PD231274
Species: Homo sapiens
Database: Probes & Drugs

Targets (6):
- APEX1 (apurinic/apyrimidinic endodeoxyribonuclease 1): biochemical pActivity 5.17
- GALK1 (galactokinase 1): biochemical pActivity 4.67
- KMT2A (lysine methyltransferase 2A): biochemical pActivity 4.6
- MEN1 (menin 1): biochemical pActivity 4.6
- NTSR1 (neurotensin receptor 1): biochemical pActivity 4.8
- RORC (RAR related orphan receptor C): biochemical pActivity 4.45
